Organism: Mus musculus
Source: Gene Ontology annotations
Aspect: biological process
Further genes annotated only to more specific terms: 425
Evidence codes: IDA direct assay; IEA electronic annotation; IMP mutant phenotype; ISO sequence orthology; TAS traceable author statement

Genes annotated directly (10):
- B2m (beta-2 microglobulin): acts upstream of or within, IMP PMID:16299293
- Cd14 (CD14 antigen): involved in, IDA PMID:15493995
- Cd24a (CD24a antigen): involved in, IDA PMID:15493995
- Cxcl2 (C-X-C motif chemokine ligand 2): involved in, IDA PMID:19912257
- Gpr31b (G protein-coupled receptor 31, D17Leh66b region): involved in, IDA PMID:30675063
- H2-M3 (histocompatibility 2, M region locus 3): acts upstream of or within, IDA PMID:16299293
- Il10 (interleukin 10): involved in, IEA; ISO
- Tap2 (transporter 2, ATP-binding cassette, sub-family B (MDR/TAP)): acts upstream of or within, IMP PMID:16299293
- Tlr9 (toll-like receptor 9): involved in, TAS PMID:15356140
- Tnfaip3 (tumor necrosis factor, alpha-induced protein 3): involved in, IDA PMID:19912257; IEA; ISO

GO term: response to molecule of bacterial origin
Any process that results in a change in state or activity of an organism (in terms of movement, secretion, enzyme production, gene expression, etc.) as a result of a stimulus by molecules of bacterial origin such as peptides derived from bacterial flagellin.
Identifier: GO:0002237
Synonyms: response to bacteria associated molecule; response to bacterial associated molecule; response to bacterium associated molecule
Parent terms: is a response to external biotic stimulus; part of response to bacterium
Child terms with annotated genes: detection of molecule of bacterial origin (14); response to bacterial lipoprotein (7); response to peptidoglycan (15); response to lipopolysaccharide (419); response to lipoteichoic acid (10); cellular response to molecule of bacterial origin (292)
